# BIRABRESIB

Organism: Homo sapiens
Source: DGIdb

Targets (7):
- BRDT (bromodomain testis associated): inhibitor; ChEMBL
- BRD4 (bromodomain containing 4): inhibitor; CIViC, ChEMBL, TTD
- FBXW7 (F-box and WD repeat domain containing 7): JAX-CKB
- DNER (delta/notch like EGF repeat containing): TTD
- MYCN (MYCN proto-oncogene, bHLH transcription factor): CIViC
- BRD2 (bromodomain containing 2): inhibitor; ChEMBL, TTD
- BRD3 (bromodomain containing 3): inhibitor; ChEMBL
